Organism: Homo sapiens
Source: Gene Ontology annotations
Aspect: biological process
Evidence codes: IDA direct assay

Genes annotated directly (1):
- SASH1 (SAM and SH3 domain containing 1): acts upstream of or within, IDA PMID:23776175

Further genes annotated to more specific terms (15):
GPS2, PTPN22, CEP63, CUL3, PARP10, UBE2N, RIPK2, UBE2V1, MIR138-1, DDX3X, UBE2V2, NOD2, PLAA, BIRC2, KCTD10

GO term: regulation of protein K63-linked ubiquitination
Any process that modulates the frequency, rate or extent of protein K63-linked ubiquitination.
Identifier: GO:1900044
Synonyms: regulation of protein K63-linked polyubiquitination
Parent terms: is a regulation of protein polyubiquitination
Regulates: regulates protein K63-linked ubiquitination
Child terms with annotated genes: negative regulation of protein K63-linked ubiquitination (5); positive regulation of protein K63-linked ubiquitination (10)
